Organism: Homo sapiens
Source: DisGeNET, all sources
Class: Neoplastic Process

Score 0.1 to 0.3 (8):
XPA, DDB2, ERCC2, ERCC3, ERCC4, ERCC5, NDP, XPC

Score below 0.1, mostly text-mined (16):
RB1, BRAF, ETS1, ETS2, EWSR1, FLI1, FLII, GNAQ, MYCN, NME1, SERPINF1, TFPI, TGFB1, TYRP1, LIPG, EFS

Disease: Eye Neoplasms
UMLS: C0015414
